Organism: Caenorhabditis elegans
Source: Alliance of Genome Resources disease annotations
Evidence codes: IEA electronic annotation

Associated genes (4):
- F53E2.2 (Actin-depolymerizing factor 1): marker via orthology, IEA based on Cfl1 (Rno)
- gta-1 (putative 4-aminobutyrate aminotransferase, mitochondrial): implicated via orthology, IEA based on Abat (Rno)
- unc-18 (Acetylcholine regulator unc-18): implicated via orthology, IEA based on STXBP1 (Hsa)
- ZK1236.1 (Translation factor GUF1 homolog, mitochondrial): implicated via orthology, IEA based on GUF1 (Sce)

Further genes annotated to more specific terms (2):
- cfz-2 (Frizzled-2)
- lin-17 (Frizzled-4)

Disease: West syndrome
An infancy electroclinical syndrome that is characterized by infantile spasms, hypsarrhythmia on electroencephalogram and intellectual disability.
Identifier: DOID:0050562
Synonyms: Cryptogenic Infantile Spasm; cryptogenic infantile spasms; Cryptogenic West Syndrome; Hypsarrhythmia; hypsarrhythmias; Infantile Spasm
Parent terms: is a infancy electroclinical syndrome; is a generalized epilepsy
Child terms with annotated genes: Norrie disease (2)
